Organism: Homo sapiens
Source: Harmonizome dataset HMDB Metabolites of Enzymes
Set type: metabolite
Association: protein-metabolite associations by manual literature curation
Measurement: association by literature curation

Genes (34):
- APOA1 (apolipoprotein A1)
- APOA4 (apolipoprotein A4)
- APOA5 (apolipoprotein A5)
- APOB (apolipoprotein B)
- APOC3 (apolipoprotein C3)
- APOE (apolipoprotein E)
- CD36 (CD36 molecule (CD36 blood group))
- CEL (carboxyl ester lipase)
- CES1 (carboxylesterase 1)
- CETP (cholesteryl ester transfer protein)
- CPT1A (carnitine palmitoyltransferase 1A)
- CPT1B (carnitine palmitoyltransferase 1B)
- CPT2 (carnitine palmitoyltransferase 2)
- DGAT1 (diacylglycerol O-acyltransferase 1)
- DGAT2 (diacylglycerol O-acyltransferase 2)
- LIPA (lipase A, lysosomal acid type)
- LIPC (lipase C, hepatic type)
- LIPE (lipase E, hormone sensitive type)
- LIPF (lipase F, gastric type)
- LIPG (lipase G, endothelial type)
- LPL (lipoprotein lipase)
- MGLL (monoglyceride lipase)
- MOGAT1 (monoacylglycerol O-acyltransferase 1)
- MOGAT2 (monoacylglycerol O-acyltransferase 2)
- MOGAT3 (monoacylglycerol O-acyltransferase 3)
- MTTP (microsomal triglyceride transfer protein)
- P4HB (prolyl 4-hydroxylase subunit beta)
- PLB1 (phospholipase B1)
- PNLIP (pancreatic lipase)
- PNLIPRP1 (pancreatic lipase related protein 1)
- PNLIPRP2 (pancreatic lipase related protein 2 (gene/pseudogene))
- PNPLA3 (patatin like domain 3, 1-acylglycerol-3-phosphate O-acyltransferase)
- PNPLA4 (patatin like domain 4, phospholipase and triacylglycerol lipase)
- SLC27A1 (solute carrier family 27 member 1)

Gene list: TG(18:3(6Z,9Z,12Z)/18:1(11Z)/o-18:0)
Link: http://www.hmdb.ca/metabolites/HMDB52984
